GO term: pteridine-containing compound metabolic process
Species: Bos taurus
Database: Gene Ontology annotations
Description: The chemical reactions and pathways involving any compound containing pteridine (pyrazino(2,3-dipyrimidine)), e.g. pteroic acid, xanthopterin and folic acid.
Identifier: GO:0042558
Synonyms: pteridine and derivative metabolic process; pteridine and derivative metabolism; pteridine-containing compound metabolism
Parent terms: is a metabolic process
Child terms with annotated genes: folic acid-containing compound metabolic process (15); pteridine-containing compound biosynthetic process (17); pteridine-containing compound catabolic process (2); tetrahydrobiopterin metabolic process (7)
Aspect: biological process
Evidence codes: IEA electronic annotation

Genes annotated directly (3):
- GCH1 (GTP cyclohydrolase 1): involved in, IEA
- MTR (5-methyltetrahydrofolate-homocysteine methyltransferase): involved in, IEA
- QDPR (quinoid dihydropteridine reductase): involved in, IEA

Further genes annotated to more specific terms (19):
- A0A3Q1LM71
- A0A3Q1MA59
- ALDH1L1 (aldehyde dehydrogenase 1 family member L1)
- ALDH1L2 (aldehyde dehydrogenase 1 family member L2)
- DHFR (dihydrofolate reductase)
- FPGS (folylpolyglutamate synthase)
- GGH (gamma-glutamyl hydrolase)
- MTHFD1L (methylenetetrahydrofolate dehydrogenase (NADP+ dependent) 1 like)
- MTHFD2 (methylenetetrahydrofolate dehydrogenase (NADP+ dependent) 2, methenyltetrahydrofolate cyclohydrolase)
- MTHFD2L (methylenetetrahydrofolate dehydrogenase (NADP+ dependent) 2 like)
- MTHFR (methylenetetrahydrofolate reductase)
- MTRR (5-methyltetrahydrofolate-homocysteine methyltransferase reductase)
- PCBD1 (pterin-4 alpha-carbinolamine dehydratase 1)
- PTS (6-pyruvoyltetrahydropterin synthase)
- SHMT1 (serine hydroxymethyltransferase 1)
- SHMT2 (serine hydroxymethyltransferase 2)
- SLC46A1 (solute carrier family 46 member 1)
- SPR (sepiapterin reductase)
- TXNDC15 (thioredoxin domain containing 15)
